# cell cycle progression in anaphase: premature (latrunculin A)

Organism: Saccharomyces cerevisiae S288C
Source: Saccharomyces Genome Database phenotype annotations

Genes whose perturbation gives this phenotype (1):
- ALK1 (protein kinase ALK1): null, classical genetics, alpha factor block release, reduced response to latrunculin A, with nuclear division in 42% of cells compared to 11% in wt, and  PMID:33585466

Parent terms: is a cell cycle progression in anaphase: premature
